MHC1-Mediated Antigen Presentation
Homo sapiens, Enrichr library Elsevier Pathway Collection

Set type: genes taking part in a curated pathway
Resource: http://www.transgene.ru/disease-pathways/

Genes (10):
- TPP2 (tripeptidyl peptidase 2)
- PDIA3 (protein disulfide isomerase family A member 3)
- CALR (calreticulin)
- TAPBP (TAP binding protein)
- TAP2 (transporter 2, ATP binding cassette subfamily B member)
- IFNG (interferon gamma)
- TAP1 (transporter 1, ATP binding cassette subfamily B member)
- CANX (calnexin)
- CD8A (CD8 subunit alpha)
- B2M (beta-2-microglobulin)
